Relations of Homo sapiens PLA2G5 in curated interaction databases, through Pathway Commons

PLA2G5 interacts with CACNA2D1 (BioGRID) [PMID 33961781]; CACNA2D2 (BioGRID) [PMID 33961781]; CD109 (BioGRID) [PMID 33961781]; FKBP14 (BioGRID) [PMID 33961781]; INSR (BioGRID) [PMID 33961781]; MANBA (BioGRID) [PMID 33961781]; PLA2G4A (HPRD) [PMID 12124392]; TLNRD1 (BioGRID) [PMID 33961781]; TTPAL (BioGRID) [PMID 33961781]; UBAC1 (BioGRID) [PMID 33961781].